Organism: Homo sapiens
Source: Enrichr library Rare Diseases AutoRIF ARCHS4 Predictions
Set type: genes associated with a disease
Resource: https://amp.pharm.mssm.edu/geneshot/

Genes (200):
FAM13A, CYP4F12, TMEM59, ZNF471, CDX1, MISP, INTU, ENPEP, ALPK1, XPNPEP2, MAOB, CDHR5, GC, ANXA4, ZNF670-ZNF695, CDHR2, CCDC169, MUC13, MYORG, PRAP1, SCIN, CFAP69, CDH16, ALDOB, TEX35,
CPQ, ATP10B, PDZK1, CYSTM1, FAM3B, AC008072.1, HTN1, CES3, GPX3, TEX9, CYB5R5, POTEC, HSD11B2, KCNQ1, MTMR11, CHP2, TMEM45B, SLCO2B1, SLC39A5, SELENOP, SLC9D1, CDX2, NOPCHAP1, AKR1B15, NR5A2,
RP11-568K15.1, TCAF2, CYP4F2, PFN1P2, TMEM176B, AKR7A3, ACSM2B, NAT8, PRR15L, UNC5CL, KYNU, SZT2, ABCA6, MYLK3, TPH2, MUC3A, LGALS4, CFTR, MTRFR, CES2, PLD1, A1CF, UGT2B7, MGAM2, SCG5,
SEC16B, CDH17, CAPN5, UMOD, SLC5A1, NR1H4, CLMN, ECHDC2, PBLD, SLC15A1, SRD5A1, RP11-455G16.1, NHERF4, TMEM37, RBM47, NPHS2, ASPA, HNF4A, HEPACAM2, SULT1B1, FAM228B, PCARE, KCNV1, CPN2, AP002962.1,
HKDC1, NR1I2, DPEP1, GCG, FCGBP, ACE, REXO1L1P, MST1L, CAPS2, ACSM2A, SPATA6L, SPTLC3, VIL1, DYNAP, PCK1, ACOT11, EPCAM, AL023806.1, CYP3A5, FOXD4L5, FAM47E, GBA3, CLN5, CYS1, EPHX2,
APOL4, TIGD1, MOGAT2, RPAP2, COBLL1, GUCY2C, WTIP, HNF1B, UTS2B, B4GALNT2, FBXO15, AOC1, ERVW-1, SLC38A4, CLCNKA, MIPOL1, UNC80, TSPAN8, TMEM176A, FAM241A, CYB5R4, MAOA, SLC12A1, TMEM182, NXNL2,
ENTPD8, RP11-749H20.3, ASB3, DPP4, ADAM32, PAPSS2, EPS8L3, ZSCAN30, SLC4A4, ANKRD20A5P, SLC5A9, SLC17A4, MEP1A, ANPEP, SLC5A12, SERPINA1, CCDC125, SMPDL3A, RP11-453N18.1, APOL6, RP11-124L9.2, EYS, SLC34A1, CLRN3, MYO1A,
HTRA4, HHLA2, ISX, ATP9B, ROCK1P1, SLC3A1, MAN1A1, IGFL4, HSD17B2, ALDH2, TTR, IL1RAP, FRK, PLS1, TM4SF4, ZC3H11D, CCDC122, SLC6A20, CUBN, SHC4, FMO5, DGAT1, FCRL5, AMN, WDFY3

Gene list: Retinitis pigmentosa deafness mental retardation and hypogonadism
